# establishment or maintenance of polarity of follicular epithelium (GO:0016334)

Organism: Drosophila melanogaster
Source: FlyEnrichr library GO Biological Process GeneRIF Predicted zscore
Set type: genes predicted for the term from their co-expression with genes already linked to it

Genes (44):
TBPH, fz2, jing, pon, Gug, numb, rump, grh, stau, fz, Tnks, EcR, Psi, PlexB, noc, N, wde, pyd, Inx2, ths, emc, AGO1, Sxl, ewg, dlp,
RhoGAPp190, trn, ed, seq, shg, gukh, DCP2, Utx, zld, Wnt5, Pc, sdk, S, CtBP, mirr, brat, Eph, Delta, chn
